GO term: oxidoreductase activity, acting on the aldehyde or oxo group of donors, disulfide as acceptor
Species: Mus musculus
Database: Gene Ontology annotations
Description: Catalysis of an oxidation-reduction (redox) reaction in which an aldehyde or ketone (oxo) group acts as a hydrogen or electron donor and reduces a disulfide.
Identifier: GO:0016624
Synonyms: oxidoreductase activity, acting on the aldehyde or oxo group of donors, disulphide as acceptor
Parent terms: is a oxidoreductase activity, acting on the aldehyde or oxo group of donors
Child terms with annotated genes: branched-chain 2-oxo acid dehydrogenase activity (2); oxoglutarate dehydrogenase (succinyl-transferring) activity (2); pyruvate dehydrogenase (acetyl-transferring) activity (3); 2-oxoadipate dehydrogenase activity (1)
Aspect: molecular function
Evidence codes: IEA electronic annotation; IMP mutant phenotype

Genes annotated directly (1):
- Dhtkd1 (dehydrogenase E1 and transketolase domain containing 1): enables, IMP (part of L-lysine catabolic process; occurs in mitochondrial matrix) PMID:28545977; IMP (part of non-proteinogenic amino acid catabolic process; occurs in mitochondrial matrix) PMID:28545977; IMP (part of amino acid catabolic process; occurs in mitochondrial matrix) PMID:28545977; IEA

Genes annotated directly: enables, IEA (5):
Bckdha, Ogdh, Ogdhl, Pdha1, Pdha2

Further genes annotated to more specific terms (2):
- Pdhb (pyruvate dehydrogenase (lipoamide) beta)
- Bckdhb (branched chain ketoacid dehydrogenase E1, beta polypeptide)
